Organism: Mus musculus
Source: CellMarker 2.0
Tissue: Embryo
Condition: normal

Marker genes (3):
- Cdh5 (cadherin 5): experiment (PMID 31231025)
- Gfi1 (growth factor independent 1 transcription repressor): experiment (PMID 31231025)
- Kit (Kit proto-oncogene receptor tyrosine kinase): experiment (PMID 31231025)

Cell type: Endothelial-hematopoietic transition cell, Embryo
Papers: Hemogenic Endothelial Cells Can Transition to Hematopoietic Stem Cells through a B-1 Lymphocyte-Biased State during Maturation in the Mouse Embryo. Stem cell reports 2019 (PMID 31231025)
